# cbfb

Organism: Homo sapiens
Source: Harmonizome dataset GeneRIF Biological Term Annotations
Set type: biological term
Association: gene-biological term associations from literature-supported statements describing functions of genes
Measurement: association by literature curation

core-binding factor, beta subunit. The protein encoded by this gene is the beta subunit of a heterodimeric core-binding transcription factor belonging to the PEBP2/CBF transcription factor family which master-regulates a host of genes specific to hematopoiesis (e.g., RUNX1) and osteogenesis (e.g., RUNX2). The beta subunit is a non-DNA binding regulatory subunit; it allosterically enhances DNA binding by alpha subunit as the complex binds to the core site of various enhancers and promoters, including murine leukemia virus, polyomavirus enhancer, T-cell receptor enhancers and GM-CSF promoters. Alternative splicing generates two mRNA variants, each encoding a distinct carboxyl terminus. In some cases, a pericentric inversion of chromosome 16 [inv(16)(p13q22)] produces a chimeric transcript consisting of the N terminus of core-binding factor beta in a fusion with the C-terminal portion of the smooth muscle myosin heavy chain 11. This chromosomal rearrangement is associated with acute myeloid leukemia of the M4Eo subtype. Two transcript variants encoding different isoforms have been found for this gene. [provided by RefSeq, Jul 2008] (NCBI Entrez Gene Database, 865)

Genes (5):
SMARCC1, CBFB, RUNX1, RUNX2, MYH11
